Kinase: GSK3B (glycogen synthase kinase 3 beta)
Organism: Homo sapiens
Source: KEA3, BioGRID 2021 library
Content: binding partners from BioGRID

Interacting proteins (535):
AARS1, ABCE1, ACLY, ACSBG1, ACSL3, ACTL6B, ACTN1, ADAP1, ADIRF, AIMP1, AKAP11, AKR1B1, AKT1, AKT2, AKT3, ALB, ALDH1A3, ALMS1, ANKRD6, ANXA2, AP1B1, AP2B1, APC, APEH, APEX1,
APP, AR, ARCN1, AREL1, ARHGEF11, ARRB1, ASRGL1, ATF3, ATG2B, ATP5IF1, ATXN3, AURKA, AXIN1, AXIN2, BAG6, BAIAP2L1, BCAR1, BCL2A1, BCL2L1, BCL3, BEX1, BHLHE41, BIRC2, BIRC3, BRIX1,
BTRC, BZW2, CAD, CADM1, CAMSAP3, CAP1, CAPN1, CAPN2, CAPRIN1, CAPZA1, CAST, CCDC138, CCDC6, CCND1, CCNE1, CCP110, CCT2, CCT4, CCT6A, CCT7, CCT8, CD274, CDC37, CDH1, CDK5,
CDK5R1, CDX2, CEBPB, CEBPD, CEBPZ, CENPB, CEP131, CEP152, CEP350, CEP43, CHD3, CIITA, CLASP2, CLEC3B, CLSPN, CLTC, CNN2, COPB2, COPG1, COPS5, CPNE3, CREB1, CREB3L3, CRYBG3, CSAD,
CSDE1, CSE1L, CSF3R, CSNK2B, CST6, CTNNA1, CTNNB1, CTNND1, CTPS1, CTTN, DBI, DCP1A, DCP1B, DCTN3, DDIT4, DDX20, DDX3X, DDX5, DEAF1, DEFA1, DEFA5, DELEC1, DHX34, DHX36, DISC1,
DKK3, DLG5, DNAJC13, DNM1L, DNMT1, DNMT3L, DPP3, DRC9, DST, DUSP9, DYNC1I2, DYNLL1, E2F1, ECD, EDC3, EEF1A1, EEF1D, EEF1G, EEF2, EFTUD2, EGLN3, EIF2B5, EIF3B, EIF3C, EIF4EBP1,
EIF4G1, ELAVL1, ENO1, ENTPD6, ENTR1, EPB41L3, EPM2A, ERAP1, ERBIN, ERG28, EWSR1, EYA1, FAAP20, FAM193B, FARSB, FASN, FBN3, FBXO7, FBXW11, FBXW7, FEN1, FIBP, FKBP14, FKBP4, FLNA,
FOXM1, FOXO1, FRAT1, FRAT2, FUBP1, FXR1, FZD1, FZD5, G6PD, GALE, GANAB, GAPDH, GARS1, GART, GBP2, GEMIN4, GFI1, GFPT1, GID8, GIPC1, GJB5, GMPS, GNB2, GPD2, GPI,
GPR39, GSK3B, GSKIP, GSN, GYS1, HADHA, HADHB, HAUS4, HAUS5, HAX1, HDAC4, HDAC6, HECTD1, HECW2, HK1, HMOX2, HNRNPA2B1, HNRNPK, HNRNPM, HNRNPU, HSD17B4, HSF1, HSP90AA1, HSP90AB1, HSP90B1,
HSPA1A, HSPA4, HSPA5, HSPA8, HSPA9, HSPD1, HSPH1, IARS2, IGF2BP1, IGF2BP3, IGHM, IGSF21, IKBKG, ILK, ILKAP, IMPDH2, IPO5, IPO7, IQGAP1, IRF1, IRS1, ITGB1, ITLN1, JUN, KANK2,
KDM1A, KHSRP, KIAA1191, KIDINS220, KIF5B, KLF2, KLF5, KPNB1, KRABD3, LARP1B, LDHB, LMAN2, LMBR1L, LMNA, LMNB1, LMO4, LPCAT1, LRP6, LRRC49, LRRC59, LTA4H, LTV1, LUC7L2, MACF1, MAP2K7,
MAP3K1, MAP3K11, MAP3K2, MAP3K4, MAP4, MAP7D3, MAPK1, MAPT, MARS1, MASP1, MAZ, MCL1, MCM3, MCM6, MDH1, MDH2, MDM2, MED24, MET, MICAL1, MID1IP1, MOGS, MPP1, MRTFA, MSN,
MTF2, MTHFD1, MTOR, MUC1, MVP, MYC, MYH9, MYO1B, MYOF, NACA, NAP1L1, NAT9, NBR1, NCOA3, NDRG1, NDUFA9, NDUFS1, NFATC1, NFATC2, NFE2L1, NFE2L2, NFE2L3, NFKB1, NHLRC2, NIBAN2,
NIN, NLRP2, NONO, NOTCH1, NOTCH2, NOTCH3, NPEPPS, NRBP1, NSFL1C, NSUN2, NUB1, NUCLEOLIN, NUFIP1, NUP205, OFD1, OGA, OTUB1, P4HB, PABPC1, PACSIN2, PAK2, PARP1, PARP10, PARP3, PDCD6IP,
PDE4D, PDIA3, PDIA4, PDLIM1, PDXK, PEX5, PFKFB4, PHGDH, PHLPP1, PIAS1, PIM2, PKM, PLEKHA4, PMAIP1, POLDIP2, PPARGC1A, PPP1CA, PPP1CB, PPP1CC, PPP1R2, PPP2CA, PPP2R5D, PPP3CA, PPP3CC, PPP6R1,
PPP6R3, PRC1, PRKACA, PRKACB, PRKAR1A, PRKAR1B, PRKAR2A, PRKCA, PRKCB, PRKCSH, PRKCZ, PRKDC, PRRC2C, PRUNE1, PSEN1, PSMC1, PSMD1, PSMD2, PSME3, PTBP1, PTK2, PTN, PTPN1, PTPN11, PYGL,
QARS, RAI1, RARS1, RASSF1, RBM33, RBPJ, RCAN1, RCAN2, RCC2, RECQL4, RELA, RELB, RICTOR, RNF220, RNPEP, RPA1, RPF2, RPL36AL, RPL39, RPL6, RPLP0, RPLP1, RPRD1B, RPS2, RPS6KA1,
RRM1, RSU1, RXRA, SACK1D, SAMHD1, SAP30BP, SEC16A, SEPTIN9, SET, SF3B1, SFPQ, SGK3, SLA, SLC25A13, SLC3A2, SMAD1, SMAD3, SMN2, SMURF2, SMYD2, SNAI1, SNAI2, SNCA, SNCAIP, SND1,
SNRNP70, SOX10, SOX9, SP1, SP7, SPAG5, SPICE1, SPTBN4, SREBF1, SRP72, SSR1, SSRP1, STAT2, STK11, STON1, STRAP, SWAP70, SYNE4, TAFAZZIN, TANK, TBK1, TCP1, TFRC, TJP1, TLE1,
TMEM44, TMPO, TNFAIP3, TONSL, TOP2A, TP53, TPGS1, TRAF2, TRAF6, TRAK1, TRAK2, TRAP1, TRIM25, TRIM28, TSC1, TSC2, TSKS, TTLL12, TUBA1A, TUBA1B, TXNRD1, U2AF1, UBA1, UBC, UBE2D1,
UBE3A, UBR1, UBR5, UBXN2B, UBXN6, UFM1, UGDH, UPF3A, USP48, USP7, VCL, VCP, VIM, VPS13D, VPS35, VPS51, VTA1, VWA8, WDR62, WSB1, XIAP, XPNPEP1, XPO1, XPO6, YAP1,
YARS1, YBX1, YBX3, YWHAZ, ZFPM1, ZHX1, ZNF135, ZNF227, ZNF281, ZNF746
